Phenotype: delayed onset of sporulation
Species: Schizosaccharomyces pombe
Database: PomBase single-locus phenotype annotations
Description: A cellular process phenotype in which ascospore formation begins later than normal.
Identifier: FYPO:0000587
Synonyms: delayed onset of ascospore formation; delayed sporulation
Parent terms: is a abnormal sporulation

Genes whose perturbation gives this phenotype (8):
- dma1 (mitotic spindle checkpoint ubiquitin ligase Dma1): dma1delta (deletion, microscopy) PMID:20980623
- meu10 (GPI-anchored protein Meu10): meu10delta (deletion, microscopy) PMID:28410370
- mfr1 (ubiquitin ligase Mfr1): mfr1delta (deletion, microscopy) PMID:21389117; mfr1delta (deletion, microscopy) PMID:11493649
- osh3 (sterol transfer protein Osh3): osh3delta (deletion, microscopy) PMID:28410370
- pka1 (cAMP-dependent protein kinase catalytic subunit Pka1): pka1delta (deletion, cell growth assay) PMID:8144551
- rga2 (putative Rho-type GTPase-activating protein Rga2): rga2delta (deletion, microscopy) PMID:28410370
- rgs1 (G-protein-signaling regulator Rgs1): rgs1delta (deletion, microscopy) PMID:28410370
- SPOM_SPAC24B11.07C (oxidoreductase): SPAC24B11.07cdelta (deletion, microscopy) PMID:28410370
